Organism: Caenorhabditis elegans
Source: WormEnrichr library GO Biological Process 2018
Set type: genes annotated to a Gene Ontology biological process

Genes (9):
- cpt-5 (Choline/carnitine acyltransferase domain-containing protein)
- cpt-4 (Choline/carnitine acyltransferase domain-containing protein)
- cpt-1 (carnitine O-palmitoyltransferase)
- cpt-3 (Choline/carnitine acyltransferase domain-containing protein)
- gbh-2 (Trimethyllysine dioxygenase, mitochondrial)
- W03F9.4 (Choline/carnitine acyltransferase domain-containing protein)
- B0395.3 (Choline/carnitine acyltransferase domain-containing protein)
- cpt-6 (Choline/carnitine acyltransferase domain-containing protein)
- gbh-1 (putative gamma-butyrobetaine dioxygenase)

Gene set: carnitine metabolic process (GO:0009437)
